# Positive Regulation of Smooth Muscle Contraction (GO:0045987)

Organism: Homo sapiens
Source: Enrichr library GO Biological Process 2026
Set type: genes annotated to a Gene Ontology biological process
Resource: http://www.geneontology.org/

Genes (15):
NMU, OXT, EDN2, PROK2, SPX, EDN1, MYOCD, CTTN, F2R, OXTR, TACR2, SRF, GPER1, SPHK1, EDN3
